Organism: Mus musculus
Source: Mouse Genome Informatics, Mammalian Phenotype annotations of single-gene genotypes

Genes whose perturbation gives this phenotype (1):
- Krt10 (keratin 10): Krt10<tm2Tmm>/Krt10<tm2Tmm> PMID:15679119

Phenotype: increased sebocyte proliferation
increase in the expansion rate of sebocytes by cell division
Identifier: MP:0014056
Synonyms: increased sebaceous epithelial cell proliferation; increased sebaceous gland acinar cell proliferation
Parent terms: is a abnormal sebocyte proliferation
